Organism: Arabidopsis thaliana
Source: Gene Ontology annotations
Aspect: molecular function
Evidence codes: IEA electronic annotation

Genes annotated directly (1):
- CCD8 (carotenoid cleavage dioxygenase 8): enables, IEA

GO term: all-trans-beta-apo-10'-carotenal cleavage oxygenase activity
Catalysis of the reaction: 10'-apo-beta-carotenal + O2 = 13-apo-beta-carotenone + 4-methylocta-2,4,6-trienedial.
Identifier: GO:0102251
Parent terms: is a oxidoreductase activity, acting on single donors with incorporation of molecular oxygen, incorporation of two atoms of oxygen
